Organism: Homo sapiens
Source: Human Phenotype Ontology gene annotations

Genes with this phenotype in their diseases (4):
- SDHAF2 (succinate dehydrogenase complex assembly factor 2): pheochromocytoma/paraganglioma syndrome 2 (OMIM:601650)
- SDHB (succinate dehydrogenase complex iron sulfur subunit B): pheochromocytoma/paraganglioma syndrome 4 (OMIM:115310)
- SDHC (succinate dehydrogenase complex subunit C): pheochromocytoma/paraganglioma syndrome 3 (OMIM:605373)
- SDHD (succinate dehydrogenase complex subunit D): pheochromocytoma/paraganglioma syndrome 1 (OMIM:168000)

Phenotype: Chemodectoma
A usually benign neoplasm originating in the chemoreceptor tissue of the carotid body, glomus jugulare, glomus tympanicum, aortic bodies, or the female genital tract.
Identifier: HP:0030074
Synonyms: Chemodectomas
Parent terms: is a Paraganglioma
